Organism: Homo sapiens
Source: Harmonizome dataset ENCODE Transcription Factor Targets (part 2 of 3)
Set type: transcription factor
Association: target gene-transcription factor associations by binding of transcription factor near transcription start site of gene
Measurement: transcription factor DNA-binding by ChIP-seq

Genes, continued:
LINC01816 ANAPC2 IDI1 CERK PANX1 SPTLC1 IRAK1BP1 ZNF24 RND2 RAB7A NDRG2 MIR3944 FBXO4 RNF5P1 GRB2 HMGB2 LOC100133091 SLC29A3 H2AC25 ZNF503-AS2 AUP1 LIM2 DPY19L4 M6PR TMEM126A
GPX2 VPS25 CNOT2 TRAPPC5 ZWILCH C8orf44 NCEH1 PI4KA HBP1 LOC100131496 UBB SDHAF2 RHNO1 CYP51A1 ZNF417 ESRP1 GSTA1 UNKL SEPTIN9 SNORD59A INHA USP3 PINX1 CD274 FLJ13224
LOC145837 EIF4ENIF1 BMPR2 LMX1B ANKMY2 TMEM213 FGFR1 ARK2N NGF SAR1B CDC73 ZNF180 BAG1 PSMA2 TXNDC17 DCP2 DAZAP1 SNX30 UBE2G2 CPNE5 HNRNPA1 SLC22A3 RPS19 RO60 IRX3
FAM161B GATA4 UBE3C MIR374A ZNF354A PPP2R5E MGAT1 MIR554 RGL2 TOM1L1 MIF SF3A3 RPL29 DARS1 DMRTC2 CLDN4 MIR4638 DBT ALDH4A1 RIPK2 BIK VTN STARD10 EEA1 NOMO1
PPP1R21 LYPD1 SEMA3B MIR4708 PPP2CB PIP5K1A ITSN1 COX16 MROH1 HDAC8 AMT ZHX1-C8orf76 EEF2K TM2D2 TBP HMG20B TRIM35 LOC81691 ANKUB1 GRHL3 MYMK GADD45A ZMPSTE24 EHMT1 MIR3142
SNX21 LTBP3 CEP55 COPS9 RASD1 MT1F GOLGA6D FASTK ERLEC1 SUPT4H1 SNAR-A5 ZNF213 DNAAF10 SAMD13 PRKCE EAPP TANK TAX1BP1 MYO9B TMEM91 RPL14 HYOU1 ZNRF2P2 COG5 SASH1
BICDL2 LOC391322 CHRM3 TPTE2P1 BBC3 SLC15A4 ABITRAM HMGB1 FGD4 EIF5A RAD21-AS1 KRT80 LOC286059 TPH1 NHS GPR150 AMN1 DNAJC5B H2BC8 GOLGA2P5 MIR33B DDIT4 FKBP1B MIR4648 NAF1
LOC150776 ADAT2 MAK ZNF425 ATXN7L3B JTB PLCD4 MACF1 OTUD7B OCEL1 PRODH2 MRPL49 PLPP2 DTX4 FNIP1 PKD2L2 DHRS3 H4C2 TCF12 STK11 AHCYL1 PRKN TRMT1 REPIN1 ZSCAN2
MIXL1 PLAUR ARID1B ITPR2 ANAPC15 FAM43A RB1CC1 B3GALT1 HM13 RRS1 TFAM AP3S2 IDE NEDD1 DHCR24 GREB1 ZNF436 MIR1184-1 SNORA15 TLR1 CCDC42 DSTN NOTCH1 DBR1 VNN1
GDF9 KNTC1 EDN1 TEPSIN NUDT18 ERLIN2 LOC100379224 GNB2 TRMT2A QSOX2 PAXIP1 BCL2L1 CRCT1 MROH8 LOC100507577 ARRB1 BORCS7 VIP CACFD1 LATS2 PRR15L BCL3 HEMK1 DBNDD1 LOC100287042
SNORD49B FPGT-TNNI3K ACSM4 XYLB ERCC8 PSMD9 RABL2B GTF2IRD2B CITED4 GPS2 SNORD15A TSLIG3C IGF2BP1 DYNC2I2 GPKOW IFIT5 ZFAND5 TCEAL8 UBC HDHD5-AS1 MAGI3 LRP11 TBCD NOL11 HACD1
TFF3 SPIN1 NXF1 PLA2R1 RPL39L TUBA1A FBXO36 VPS53 LINC00597 TPTE2P6 ATP6V1G2 CRYGD ISCU ECHDC1 PRR19 RBP5 TBC1D13 CEBPG ITGB1BP1 POLR1C PRORP REXO2 CAPN2 MIR30A UGT2B17
TLE4 DACT3 ALAD SLC35D2 ACSS2 NSUN5P1 STEAP3 LHX3 FAM169A CBFB TPCN1 LOC643441 HACL1 WBP2 MEIOB RRP7A SMPD3 ST6GALNAC6 TRPM6 ELP2 CTSV STAU2 TRIM9 SNAI1 OSTC
PIWIL2 H4C13 LOC440028 H4C3 E2F3 OTUB2 PDE6D MIR126 STRN TEN1-CDK3 SNAR-A1 SLBP CALR CACUL1 IL31 B4GALT2 NKD1 TMEM209 IL22RA1 CDKL3 NEGR1 FTH1 DIS3 LOC441242 RNF138
TMEM179B SYTL2 TMEM41B ANKRD20A2P ZNF266 BCAS3 HEXIM2 BBS10 VPS37B PDCD4 SNX14 SLK TMEM72-AS1 FMO5 AMOTL2 SH2B3 RXFP4 TMEM267 TRUB1 MIR1306 OS9 SELENOT SFXN5 MAP1LC3B ADIPOR2
SLC35A4 MYO9A CAP2 KDM3B MFAP3 SUCLG1 LRP6 CTDSPL SPAG7 TYW3 CASTOR2 NNT CST5 RXRA INTS15 CMC2 KCNH8 FUZ KDM7A H2AC6 BMPR1A CREB3L4 CDAN1 TOX3 SNORD114-28
LCK DRG1 FAM216A FNDC3B HID1 RPP30 GFRA3 BTBD7 FGFR4 TUBE1 BATF NUP88 SRP9 POR SPAG5 FOSB FANCC HNF1A GSDMD GTF3C5 LINC03042 POLR2L CERS4 DNM1L MGAT2
KANK2 NMT1 RIPPLY1 FAM227B VAMP5 DCTN3 VCAN TIMM9 TMEM59 CALCOCO2 COX15 PZP DVL3 DNMT3B RIN1 DDX39B RNF39 ANKRD44 ARID5B LMNB2 MYL12A PARN XBP1 LOC100288846 TFB2M
FRY GLE1 GMCL1 ST3GAL6 RPL38 TCP11 PSMB2 FAM174B JPH4 THAP8 ADIPOQ EEF2KMT TRIAP1 MIMT1 HSD3BP4 NIPAL3 MAN2C1 SYCN LINC00460 TGS1 FAM90A14 PRAME TMEM45B S1PR3 KAT7
SPATA2 SMAD3 GANAB KBTBD4 H2AC20 B3GLCT TMEM79 YDJC USP39 PRICKLE3 MBD5 MCRIP2 PJA2 LSR CLASP2 VTRNA1-3 SLC25A13 TRAF3IP2-AS1 ZNF821 FRG1BP PRORSD1P LRRC25 TPBG LOC100130691 SLC71A2
KRT8 ITGB1 SLC19A2 MBLAC1 SLC25A6 DYNC2H1 P2RY8 MAP2K1 WASHC3 HIF1AN NAPA SRD5A3 C18orf54 RHBDF2 LMBR1L PPP2R3C ELF4 ZFP36L1 APPBP2 SYNRG MAP2K5 ENO1-AS1 NHLRC2 ZBTB26 DNM1P46
FAM50B PLPP3 OTUB1 DPY19L1 ATP5MC1 DUS2 CKLF CTHRC1 INTS14 BMERB1 GLTPD2 PI3 LOC654342 TSSC4 DDIT3 JAKMIP1 ERO1A ALYREF MFGE8 ACAT2 DKC1 TP63 BMS1 LNP1 RNF145
MIR3141 GAST DUT SPIN3 GLMP IFT74 DHX40 CFAP410 VMP1 DORIP1 FRK DGAT1 TMEM123 USPL1 OR7E5P LASP1 AURKAIP1 OXCT2 GAREM1 ADRA1D N4BP2 UBAP1 NT5C3A PLA2G12B LOC100190940
SRRM4 SLC17A5 PRG4 TRIM8 FAH FADS2 ZNF280A MMAB UBE2B FNTA FXYD5 SNRPD3 THRA STXBP5 MRPL10 KLB DDX51 SMURF1 MRPL12 GPRC5B HSPE1-MOB4 TMEM219 FOXO1 NTMT1 KHNYN
ZNF189 APOF ODAPH MANBA RIPOR1 IRF2BPL DOCK10 ZNF646 SAA4 DNAJC12 SEPTIN2 MIR4500HG ZC3H10 GIT1 H4C1 MIR3653 SMIM14 WDR74 CACYBP ZFAT TEAD4 ATP6V1B1 LOC100507389 KAT6B XRRA1
ERGIC2 DDX17 RNF121 SNRNP27 NOC3L OSBPL6 DNAJC27 HIF1A-AS2 AGBL5 MIR4515 DNAJC1 C10orf67 SRSF7 TTC19 H2AC11 BDNF-AS FAM234A FZR1 SPX NHLRC1 C2CD5 CD109 TGDS PAIP2B ABHD12
FTO FLACC1 TMCO4 MIR3615 SYVN1 LINC01465 ZNF181 LOC100506746 SLX1B PTRH2 HERC5 RAP2B GDF5 SNORA20 FGF19 PPP2R3A SESN1 PTPN13 IDH3A TRIM37 MX1 TRIQK DGUOK H2BC6 TTLL11
GLRX FOXN1 PLG SNAP29 NAT1 SDHAP1 VASH1 ZBED1 GLT8D1 CNOT10 MRPL55 IL18 THAP10 HYAL4 BFAR TMEM117 LRRC61 HOXA1 HP NADK2 GPAT3 STAR NUS1 SNX18 ZNG1F
ATP9A USF3 ZNF625-ZNF20 POLI B4GALNT1 MIR1249 TMEM186 DENND5B BCL9 GCDH MEPCE BOLA2B PRELID1 ZNF678 NUP160 C2orf42 HOXD1 EFCAB13 MBTPS2 NEMP1 SNAR-C5 TOMM22 PDCD6IP SNORA3A DNMBP
GALE CYB561D2 ESRRA PRPH2 EFHD1 HDAC4 ZNF799 ARNT KCND3 SLC49A3 TTC21A NAALAD2 SIRT5 E4F1 ALCAM DCK PDE7A ZFP82 PLA2G10 RUNX1T1 RFC3 FAM24B-CUZD1 CPNE2 NFYC MIR182
RUFY2 TTC13 LINC02693 SPTSSA GALNT4 MUC1 BRD3 ARMC5 IFIT1 GABPB2 ANKS4B MSRA SSTR2 MICOS10-NBL1 AMZ2 MT1B FCRLA MIR4698 ZNF775 PCGF2 POLDIP2 HS1BP3 TMEM245 MAPT CNOT6
ANXA7 NIPSNAP1 PLS1 AGO1 TUBB3 MIR425 FARP1 PNMA1 FMOD LRRC10B LOC400927 CST3 CXCL16 VRK3 WDR5 H3C8 QPCT SLC23A2 METTL26 LMBRD2 CENPK ARHGAP28 APMAP BCL2L11 CARNS1
LOC145783 MZF1 NACC1 EYA4 ANGPT2 ATPSCKMT ESAM EXTL3 ITGA1 ACY1 OXTR MIRLET7C RMDN3 ANKRD65 IGHMBP2 MIR564 MARCKS STX5 STAMBP HPR RFX5 INTS2 ZFP62 OAZ2 MAP4K4
KRR1 ODAD2 MVP NDUFA12 CDA KRABD5 CANT1 MIR181A2HG NRAD1 LOC100128398 SLC25A51 MPP3 ATP13A3 MIR3651 KDM6B IFT38 H1-10 KIF20A KIAA0930 SRXN1 MIR4454 LOXL2 ZNF101 ATP6V0A4 PTAR1
CAPZA2 SMC5 ZNF326 PHLDA1 DMAC2L TNPO3 HNRNPLL LEMD3 KCTD9 RAB13 ITGAV SMARCB1 CFAP144P1 TMEM167A MYO5C NEK9 PXMP2 FBXL4 RAB10 SHTN1 SLCO1A2 ETFA KDM1A MINK1 ZNF219
EPO LRRC8A KPNA2 PPIC API5 GPI ZFC3H1 CFAP97D1 AUH HOTAIRM1 KIF24 MIR4792 ARID4B DTWD1 DERL1 PLA2G15 SPPL2A CNP ABCC1 TATDN2 ZBTB7B TSPAN3 MTMR4 GYG2 SSNA1
RPS14 ATP6V1B2 RAPGEF5 CSF3 ACTR1B SEMA6C MAP3K2 NCOR1 SNAR-C1 EXTL2 ARFGAP2 C7orf57 MLEC GPR108 ERRFI1 APOD GMFB GAA COPS6 ARL6IP6 RND1 TLR6 MRPS15 PHOSPHO2-KLHL23 TMEM169
SCMH1 NQO1 LINC00240 TBC1D20 FAM131A FZD5 CYRIB EML6 CFP LINC00473 MIS18BP1 PTPMT1 PABPC1 CEMP1 GCGR HSPB3 SP5 SCARNA2 SFXN1 EDA RPS6KA5 ODF2L UCHL5 IFT46 TXNL4A
HULC ZNRD2 TBL1Y MIEN1 TARBP2 SLC25A3 CFAP61 GLIS3 ALDH1B1 PTBP2 RAD52 ASAP3 RBM15B UTP14C VPS26C LHFPL1 WNT4 THOC7 DGKA LPIN1 FSD2 MRPS21 COX17 SLX4 SEC23A
RPH3AL CRK MIR4472-2 C8orf82 AP1AR THAP4 F8A1 GAMT SON RIN2 SUMO1 WDHD1 CRISP3 NGLY1 CYP2A7 COMMD2 ZC3HC1 C1orf53 SMPD4 TMEM150C TOMM34 PROZ HOXC4 ARMC1 TMEM140
SLC22A25 LAPTM4A RTN2 ST3GAL3 TERF2IP SERINC4 SERPINB1 TPRG1L TCP1 PI4KB SNTB2 ATAD2B SLC7A1 EPN1 PTCD1 CD63 SDCCAG8 ZNF184 TBC1D16 ATXN1L KMT5A NUDT7 IFRD1 MED14 WASL
CXXC5 TP53RK PKD1 OR2W3 FLJ42627 CHCHD5 PIGL GNAI2 MGC72080 VEGFC CWC27 SLITRK5 AP1M1 HKDC1 MEP1A GNS LONRF1 ATP5MGL ZFP91 PAXBP1 HNRNPD STRN3 MEF2A MRPL34 C1orf174
STAM2 PSKH1 ING1 SFMBT1 ARB2BP TFDP2 PTK2 ORMDL2 TOMM70 SUCO CD46 AKR1C4 AACS BIN1 ADM ABCA3 KANK1 TTC23 PRNP ATP6V0D1 TRMT61B BBS1 NDUFC2 NFKBID A1BG-AS1
IGF1R NUP98 COPRS PCDHAC1 EIF3F CBLN3 RPP14 WDFY2 MIOS CCL20 MIR4277 DYRK1B EVI5L EXOSC9 ZNF260 NUP107 PUDP MRPL45P2 PEBP1 SLIRP NLRP2 RNF125 CCDC78 CLTB YTHDF1
PTTG1IP ATAD2 ZNHIT3 ANGEL1 SNHG6 TMEM205 RHBG CPSF1 PCM1 SERPINA6 ZDHHC16 FOXD3 CDKN2D EIF2A PSMC3IP SEMA3C TMCC3 ARSD IGFLR1 FLJ39080 NAA60 HERC2P2 BRD8 VPS35L ASTE1
CLIP1 SLC17A1 AGAP1 FOXJ3 MIR3654 EIPR1 SMYD4 ZNF280D EPS8 GLUL DOCK7 RNF149 MDFIC PABIR3 NRAS BOK TMEM167B CENPV SCARNA13 NHERF1 THADA KITLG GAS1 LYRM7 MARCHF5
PNPLA1 MYO10 INPP1 ITSN2 ZNF860 ZNF724 DUSP5 PDLIM4 PPP3R1 CXCL2 LRCH4 ARL14EP CLK1 NUBP2 EMD CCZ1B RNF10 MIX23 RAD21 ZNF143 NUP37 INPPL1 EIF4A1 MTOR AGPAT5
TRIR PSMA3-AS1 LOC729970 UNC50 WDR48 ATR APOOL ISL2 SNRPC RNF138P1 ZZZ3 NOP56 RPL7 TRAF6 GPR39 CSPP1 EIF2B4 NXPH1 FERMT2 NUDT4B FAM222A ALDH18A1 HNRNPUL2-BSCL2 RTL8A NPAT
MGRN1 DCLRE1C PANK3 CIAO3 PRXL2A LOC100287036 GCNT2 CLNS1A TMEM135 CELF3 TADA1 LHX1 ZNF276 CXXC4 MISP GART TPRKB PTPN9 NGDN CD99P1 LOC100422737 ANKRD37 LOC100507140 MAP3K7 ULK4P2
C10orf95 DPEP2 LDHA GCC2 NCF2 SERINC3 NANS FAM86B1 CCND1 ZNHIT2 SHMT1 EPCIP-AS1 DMTN OTUD5 NT5M DLGAP5 FETUB CCDC162P MAP3K12 NSFL1C TK1 ARL6IP1 NAA20 MAP1LC3B2 PSMA7
SPCS2 NDUFS1 BPNT2 SNORA50C DDC TIPARP-AS1 MACROH2A1 BCL9L BAK1 FOXO3 BAG2 PMS2P5 MTRF1L SEC61A1 TMEM64 DKFZP434J0226 USP22 ZNF510 ANKRD18A GSC CRY1 PRPS1 MYCNOS OPRD1 MPZL3
ZNF182 CRISPLD2 YTHDF2 AGK SYP CTNNAL1 SPRY2 NCOA4 DHX30 MRPL45 TOR3A CEP57 ALKBH5 SEC23IP INHBC FLYWCH1 TMEM126B PNP PSAP FAN1 TAF1B MTRFR SEC62 CCNA2 ZCRB1
MBD4 PIP5KL1 CCDC28A GPCPD1 ST20 KPNA1 WASF3 RBM17 H3C15 AURKA CPT2 AKR1D1 GOPC TNFRSF10B ANKRD27 PPIE ADRA1A GSTA7P CEP83 CARD8 MIR3124 SLC38A2 KCNG3 CSNK1D CDCA7
DAGLB H2AC15 HGD EEFSEC TSKU FAM86B2 SP2 PHLDA2 SLC2A12 DHX38 NEO1 BLVRB ZFAS1 HNRNPU SLC43A1 ADAMTS6 MIR4505 RIC8B RFX8 CCAR2 ADAR HSD17B7 CDK10 TMEM106A AAGAB
PDE12 SLC22A4 CMIP GALNT14 PTPN18 POU6F1 SMCR5 FBXW2 NAGPA PYGL TNKS CDC14B TAF9 DNAJB12 POFUT3 PPIL4 NPM1 HYCC2 FASTKD1 PLD3 DHTKD1 SCARNA16 CHAF1A DIP2C-AS1 OPA3
UIMC1 TTR ZFHX4 SCOC CDC50B CD151 MMP2 PIK3AP1 CEP350 MDM4 LOC285740 LOC100507373 MIR376C TRERF1 UBE2H ZNF337 PLEKHF2 CREB3L1 RASGEF1B B4GALT1 ZNF555 DNMBP-AS1 MCMBP PPHLN1 SERPING1
RAB39B ZNF281 PTGDR2 RAB41 FABP5P3 ZNF354B ALOXE3 HDAC7 ARL8A GTF2H2 PEDS1-UBE2V1 SMN2 CDK3 UTP6 LAMA3 NAP1L4 MIR26B TCEANC2 OLA1 CMPK1 GALK2 FXYD6-FXYD2 FKBP7 TRA2A FZD4
AKIRIN2 BTN3A2 CASTOR3P CA14 IGFBPL1 ABCC2 FUNDC1 ODAD4 ANKRD24 EIF3CL AKR1B10 HPGD ASB9 LNPEP POLR3G FBXO22 AGMO WHAMMP2 ACSF3 RBM18 SHOC2 GTPBP8 SLC17A2 PRDM11 SLEAR
RPS11 SETD9 DNAJC16 MIR624 TCF7L1 TRAPPC6B RAI14 SLITRK3 ATP6V0B LOC646903 SUV39H2 KLRC3 ZSWIM8 H3C2 MIR609 URGCP-MRPS24 DTNB KIF13B MIR615 KRT13 NQO2 TMEM141 MIR4440 LOC284344 DIXDC1
POLR1D SMPD1 HERPUD2 LBX2 SPNS1 GGH LINC00111 SLC9B2 ATP5MK MIR1295A RDH5 TINAG DSP PALM3 MAPKAP1 MAL2 OSMR MRPS34 PGAP2 LOC440700 KLHL24 SLC22A1 MUC5B BEX4 DDX19B
MZB1 RPS6KB2 CWF19L1 PGM1 LOC613038 IRAG1-AS1 CYP7A1 SNORA7A TIMM29 ANAPC10 NUPR1 RYBP KCNH1 MIR4434 QPCTL LINC00518 EXT1 BZW1 GPHRA NFX1 MAVS SUB1 TAF8 FLCN ISG20
AP4M1 CFAP126 MYLK-AS1 TSC22D2 SDHAF3 DCP1B RABGGTB ANP32E SNORA78 TBC1D15 DCTN1 UNC45B UQCR11 NAIF1 LSM12 ARHGEF3 PTP4A2 CTDSP1 MIR3663 PDE6C TSR2 BMF GSE1 KDM2A BOLA1
SERTAD2 RPL7A CREBBP RAB40C SLC7A5P1 ARSF CDH8 TKFC ANGPT1 PPP6R1 GNA11 EIF2B1 PCOTH CPN1 RNF207 TANGO6 LOC100133315 C6orf52 AHI1 TMCO6 H1-3 MED1 CHST12 PPP1R3C L2HGDH
RPS12 CELF6 U2AF2 PARP16 SOS2 SRSF5 SNRPG MOGAT3 MKKS MIR1184-2 RELA RB1 TUFM RNH1 COQ7 GARIN5B CCDC86 SOCS7 FLJ21408 CRBN MIR4479 JCAD RNF2 CCNJL ZNF746
S100PBP WDR70 ULK2 SCARNA27 TMEM116 MIR300 SPRY1 PRIMPOL KIF1B SUCLA2 PEA15 BLOC1S5-TXNDC5 SLCO5A1 ZNF322 SNORA71E NOG SLC25A23 TAF15 PAPPA ACOT7 OLMALINC CGNL1 WWTR1-AS1 ZCCHC10 CCDC112
TM4SF20 SNRPB ZNF644 BTBD1 BOD1 NECTIN2 PAQR8 DMTF1 LOC100506730 GPX7 PREP HYAL3 NUP133 NPTX1 STIM1 RNF220 NPPA-AS1 ATPAF1 RAC1 HDAC1 SLC39A13 DOCK8 CLCN3 AP4S1 WDR73
HMX2 PECAM1 SIRAL1 DCXR ETV5 MAP4 LOC439994 COG1 OCLN RDH11 SOWAHB TSEN15 PPIG WSB1 STAG1 TIMM50 SPEN-AS1 SMARCC1 MED12 PIM2 FBXL18 H4C15 PRCC CSDE1 E2F5
METTL25 OGFR TRIM15 ATP6V0E2 UBE2D3 LDLRAD4 PES1 RNF13 MRPS16 FAM90A7 MGST1 OTUD1 CA13 LRRC8B TBL1XR1 CLUH NCOA3 FKBP14 UBE4B TMEM43 ZNF607 IFNAR1 AHCY FXR1 SNHG7
ATAD5 MIR3682 ANKRD50 GCN1 ERP29 PARK7 PIBF1 METTL15 BLOC1S6 RPL26 FLRT3 RHOBTB2 CMTM8 SLC11A2 TIGAR PABIR1 UBR4 ULK4 FHAD1 ITIH2 ELP5 RNU6ATAC RPE CAPS2 PCGF5
SPDYA FBXO27 SNORA6 ZNF451 GPAT4 LSM4 ARL5C NIPSNAP3B NUDT6 ALDH1A3 C20orf144 MEDAG H2AC14 RAD50 PANK2 ABCA5 CSRNP1 CARD14 ZNF624 ATG4B RNASE2 RSAD1 ID3 ZFP30 ITGAL
ERC1 CLDN24 SPHK2 TESK2 CHST7 RNF217-AS1 CCSER2 POP4 KRT18 SLC25A28 RCC1 COG8 NOP16 CTSO SOCS1 HOXA13 TWF2 MIR654 MRPS5 SZRD1 IGFALS AKAP8L ABCA15P TTC9C CST9L
SLC35E2A ADH1B RAB43 NR1H2 TTLL5 H3C14 GTF3C2 BAG3 SCP2 MAF SLC35F2 RAB2B EPC2 MIR3180-5 SARDH SLC4A7 ALMS1P1 PTPRH CP RPP25 TM9SF3 XRN2 PPOX LRRC2 BAIAP2L1
BOD1L1 PRR12 ARID3A LMBRD1 ZNF550 ARAP2 FAM162A APOL4 MARCHF8 C1orf116 UNC13B ABHD4 MIR2276 NDUFB1 LYPD4 C2orf76 PPA1 XXYLT1 ARL17A SNAR-A13 LPGAT1 GINS3 ATG101 TARBP1 EXOSC5
BKGD ZNF883 H2BC11 COX10 SPOCK2 KIF9 ZNF767P POLR3E EGLN3 H2AX KLHDC10 MIR663B TSPAN6 ST8SIA4 SNX1 USP2 SEPHS2 MTARC1 NEDD4 MPC2 SAFB TUG1 EMC8 RPL23AP32 GRK5
BCL11A MIR2392 MYO15B CDK5 BPIFB1 STARD5 RNF20 MIR130A EPC1 RAN NFKBIA PDZD7 MSMO1 RHCG GUCA2A ABCG5 ZG16 SIDT2 TPI1P2 PREX1 PEX3 RBM33 CTSD TCTA IRAK4
USP49 VNN3P KLHL20 PIGT SNORA16A SLC5A9 GRAMD2A CERT1 SRC MAP7 RABL3 CIAPIN1 EGR1 ELOVL6 LINC00475 DENND4A PYGO2 AHSA1 TLCD1 ATP5PD BACC1 INTS5 ASB16-AS1 EIF1AD MAP3K14
AZGP1P1 GK5 PSMB4 MIR623 MAP3K15 ARV1 REREP3 SURF6 SNORD110 EZR GPR83 MED17 KANK4 NUAK2 ZNHIT6 DCAF10 PNISR VKORC1 PIGS LACTB2 CABCOCO1 CYB5R5 ERGIC1 KBTBD3 ASNSD1
TBC1D12 RPRM SURF1 ARHGAP32 SH3BP5L TBC1D25 SOX5 ZNF561 RSPH6A H2BC15 CNKSR1 TFF1 UBE2J1 RHOB HCAR1 TIGD1 C19orf33 ALDH8A1 DDHD2 ARSL CTSH TPD52L1 PLAA STUM ZNF718
NODAL KCTD18 AASS TEX14 PTPN4 SKIDA1 POLR1H HDHD3 ZNF517 CDK8 OGT MIR936 NDUFAF7 GNG5 MIR1281 FOXN2 UBE2Q2P2 PPP1R13L H2AZ2 CLPB SHBG RPS7 INE2 SNORD114-29 TUBA1B
STYX RIBC2 USP21 ACVR1B PPP1CB SNRNP40 CBX6 IKZF3 FGF14-IT1 ZNF805 GARS1 ARMCX5 RUVBL2 NELFB DOK6 EIF5B NUF2 RHOBTB1 SLC1A4 GULP1 SLC2A8 ROMO1 TRIM62 E2F7 DNAJB1
TRIM52 CTBS NPDC1 LOC100130417 SORD AKAP10 RFK CYP2R1 FAM66A PDS5B WWOX GSTCD RPL21P28 ANGPTL4 MBNL2 FANCA TNFRSF1A RPL5 NECAB3 SKA1 MIR4767 CDK16 ZNF222 SLC22A15 MIR3655
TMEM98 RAD51AP1 PIGA TRIP13 ZDHHC9 FDPS RPL21 TRIP10 HPCAL1 GABPB1 AGFG2 EOLA1 LTA4H PEG3 NUDT3 MIR4456 TBC1D2B KIF3C FNIP2 GTF2H2C_2 RPL36A CAST STARD3NL CLEC3B SLC39A4
TPP2 FRG1 SLC1A5 AP2S1 LOXL4 NSUN5P2 ULK1 HCAR3 CYB5D2 CISD1 PRMT9 MLPH REPS2 BIRC5 SH3GL1 RPS2 CPD SYCP2L HNRNPC RDH13 DCP1A CCS PMS1 CFAP418 RBM4B
WDR25 LOC100132352 TMEM39B APOC1P1 SGMS2 SEC14L4 DGKH CASS4 TSPAN7 EOMES MIR4790 DOP1A ACP1 YIF1A TEDC2 WDR41 DDX59 MIR375 TMEM161B INO80 ALB DUX4L3 CA2 TEN1 CSRP1
TNRC18 SKA2 ATG10 SELENOW MIR99B IRS2 NR1D1 MEIS2 LOC283335 CEP63 ASB8 CNKSR3 MALSU1 DHRS4L2 NSDHL ADH6 ARIH2OS CLSTN1 MIR3610 CEMIP GATB UGT2A3 SH3RF2 SURF4 RABAC1
TOMM40L PIEZO2 TTYH2 HAPLN2 MARCHF7 BTG1 PAQR4 PPP1R15B SIPA1L3 FAM168B NBPF9 NCOA5 MIR2110 NUP153 SQSTM1 G6PC1 NDRG1 VPS50 HOXA11-AS CYB561A3 NHEG1 GOLPH3 ARHGAP22 NGRN ANKH
CCN1 TMBIM1 LBP SDHB INMT DST SHC1 DIAPH1 MEIS3P1 PALMD ZNG1A ICE2 UHRF1 C5AR2 MIR4469 UCP2 PCYT1A PHB2 CDK17 GID4 RAD51D VAX2 CPA5 MIR4796 MACO1
SSB TSC22D3 STARD7 SARS1 DDX10 MAP3K20 GPRIN3 RPRD1A RPS6KB1 SLC41A1 CCR10 HP1BP3 CSTPP1 UQCC6 HNRNPL ALOX12 LNX2 HTR7P1 RPS8 BAG4 ASAP1-IT1 TSPAN15 JAKMIP3 UBQLN1 MAT2A
PLEKHS1 LUC7L2 ASF1B PRPF40A CXCL12 SAMHD1 TMEM105 EXO1 NUMA1 USP1 CYP4F11 KLHL15 ATF2 CCN5 HABP4 MAGT1 SNHG29 H2BC17 S100A5 PXYLP1 NBN POU2F1 IGSF1 EGFR BBOF1
PSAPL1 C18orf63 RNF144B HNMT NEDD8 GORASP2 ULBP1 ROBO4 PSMD8 CASD1 AGAP11 TADA3 MST1L LINC00482 EEIG1 NR0B1 HES4 TSR3 OR8B8 PLEKHF1 SEL1L NUP54 SRSF3 MIR4503 ZNF595
TLX1 CBR1 UBXN7 FBH1 DENND5A KLF16 TSPAN4 LIG3 MPPE1 ZNF174 GTPBP10 ZNF460 CDK11B EIF4EBP3 INTS9 AKAP14 MIR4658 ORAI1 DLG2 NKAPP1 PHRF1 BOLA2 ENDOG PAK2 KLHL5
OSER1 SYNJ2 SLC30A5 SERPINA1 HSPA8 PSMB1 SPIC FAM219B EP400P1 TCF25 H3C7 DYNC2I1 DNAAF1 USP46 FXYD1 PRR34 CCDC50 CAMLG NBR2 RASSF4 TPGS2 TBCB SNORD54 HTRA2 ZNF33B
ZNF223 CMTM6 NIPA2 NOTCH2NLA CCDC12 RAVER1 SNAR-E XPO4 LPP-AS2 BRD9 DEPP1 CDC45 TRIM11 NHSL1 IFT43 RAB3C CHFR KLHL27 KBTBD2 CDKAL1 CRH SOX13 PJVK TOR1AIP1 RAPGEF6
C5orf24 RDH10 MISO1 GIMAP5 ATL2 ENDOD1 SPTY2D1 RIC1 TXLNA ALDH3A2 ZNF343 DDX52 SETD1B ZNF551 HMGA2 KMT2C C6orf89 SNORD68 FAM220A SNRNP48 MAP3K8 WASH7P PPP1R12B MIR1908 DNAJC11
AGR2 NAB2 KCNK1 DYDC2 CDHR1 FASLG KLK4 C1GALT1 CENPS OR4K2 ATP1B1 COX18 CCL16 RENBP PLOD2 UBE3D MEN1 CDADC1 SNX7 MET CENPS-CORT SNORA80B FLJ36000 SH3YL1 GLYR1
CBLL1 C9orf152 WSB2 VPS37D LOC100507194 H3C13 NDUFS5 SFT2D2 RWDD3 ITPKC SIVA1 EML2 BDH1 EYA2 ATF6 STK25 GOLGA6C EVPL CYTOR PURG DCAF8 CD320 PEX5 CLCN6 SLC6A12
TMEM231 TMED6 RHOJ FARSA WWC2-AS2 ZC3H13 S100A10 CLYBL ADRB1 ERCC6L2 UGT2B28 GOSR1 MFN2 SGF29 B4GALT7 PAXX KIAA0753 CARD6 ING4 DDX11 RGS9 NT5C NINJ1 SNORA5B FEM1C
PPM1G PTHLH FAAP24 GPD1L SMIM15 NSUN6 ASH2L RPS6KA6 KARS1 PCDH20 C9orf163 BAZ2A UNC5CL OLFML1 SLC27A4 ZNF565 RAD23B PCID2 ZNF713 ACAD11 ZNF503 MMUT MTF2 COBL TM4SF4
FAM20C TRAPPC1 RBM41 GPR156 YOD1 LDLRAD1 MRPL3 KPNA3 RCE1 AMDHD2 TMEM127 LINC00862 PHOSPHO1 SNX11 CLUHP3 UBN2 TMEM87A CHRFAM7A IK GTF2H2B TNFSF9 ZNF335 MEGF8 ZNF548 GLCCI1
SCARB1 HAUS8 CKS1B WDR44 RPL22L1 RWDD4 SKP1 PRDM15 SELENOF NDUFS4 PCBD1 CYB5R3 ITM2B LOC100506071 TP53 UBN1 PALB2 METTL8 SPSB2 MOB3B DAB2 PERP COQ5 GH1 ANXA1
TMEM50A PTP4A1 AIFM2 GLO1 ENTPD6 H2AC8 ADPRHL1 SNX27 PGBD4 TPGS1 FZD2 FAM24B HIPK1 KCNN4 SPATS1 RTP3 DYNC1LI2 ANKS1A CHMP1A LOC113230 ARHGAP24 SP1 C4orf46 TMTC3 H2BC14
STX10 URB2 KPNA7 KIDINS220 EIF2B2 SLC25A40 MAOA MTHFR C8orf44-SGK3 OSGEP CIAO1 RND3 ARPIN-AP3S2 REEP4 SBDSP1 MIR191 LRRC75B RHOBTB3 ELP1 TRIB1 SIN3B DYNLRB2 RNASE7 NFKBIE LOC100507557
SLC44A1 SLC35E2B NPW KIAA0825 USP8 PLAAT2 IER3 APLF HERPUD1 RNF4 HSPA2 MAF1 CUTC CAV2 RAPGEF3 SNORA11B CTR9 TATDN3 ARHGAP11B BDKRB2 ANO6 GNPAT SLC29A1 PHLPP1 KLF13
ZNF786 ELMO2 KRT19 PCNT SNORA17B GJB7 MIR484 NUCKS1 MIR19A EHF SERTAD3 EXOC2 LOC100499194 PSD3 MYC APAF1 SNORD48 OTC SSRP1 MIR22HG NDUFA11 RPLP1 UCP3 LRRC8D FMNL2
TOMM5 ASAH1 GNAI1 MIR454 OPA1 PIN4 ERG28 UBXN6 STX3 CDK2AP1 MS4A8 ABT1 MIR4470 CFAP97 ALG10 ARL5B CNRIP1 CXCL17 GAB2 HAT1 UBE2E3 PCDHA3 ABR PRPF8 SLC39A10
DNAJA3 MYOZ3 GUSBP4 GDF11 NEMP2 TSPYL1 SLC4A8 SNORD74 ZNF559 RABGGTA ZCCHC3 SNORD75 SWAP70 NARF BPNT1 DNAJB3P FERRY3 SETD6 SETX ZFYVE1 SNAR-B1 EXOSC10 MDH2 UNC119 MLXIPL
CDC42EP1 DEPTOR SELENOS CRTC2 SYCE2 MCCD1 SFTA3 GPT2 CTSL NKX6-2 ENTPD4 EPB41 RNFT2 RUMY1 PLP2 RFTN2 SDF2L1 INTS4 CCNC PPP5C KLHL12 ALKBH6 PHACTR4 LOC100630918 CNFN
SNX16 PCNA PIK3R4 ZSWIM4 EIF4E CNTROB SUSD1 TOPBP1 ASAH2B TPX2 PPP6C ACBD5 RIF1 LOC100289511 USP9Y YIF1B TSLIG2 SMG9 ATP1B2 SGK2 RARG YPEL2 ACTRT3 FBXO11 TYW1B
ZXDB IQSEC3 IL17RB NUMBL ZNF764 PHIP FITM1 ZFTRAF1 SEC24B SMIM29 HHIPL2 PRRG4 ATG4C VPS13C UBE2G1 LOC731424 FAF1 PET117 MIR4734 PLA2G6 ACTR3 PRIM1 JUP KIAA1549 AKT2
RUNDC3B TBX18 SNRPD2 GUSBP3 MST1P2 OGA PCNA-AS1 STXBP1 FOS MTMR12 SERPINE1 APOA5 ZBTB40 DAGLA ZNF350 ZCCHC9 CLDN7 UBE2M RUNDC1 MIR3684 ZNF480 METAP1D TDRD7 SULT1A3 DNAJC5
PXK KLHL7 SH3TC1 ERI3 RNF32-DT SULT6B1 MBNL3 SMARCA2 YY1AP1 LPP FGFRL1 PNKP OR6C3 MIR7-3HG LOC100129917 BCAS1 F5 B9D2 POLR3A GEMIN8 WNT11 PUM1 ACTL6A AQR PLAAT5
TYRO3 TMED2 JADE1 CPOX KLF11 CDC25A GOT2 ZNF620 KCMF1 ZNF324 PPP1R35 CCK RAB9A CCDC106 ANTKMT IGBP1 ADAMTS10 MIR4276 MIR129-2 PCDHA11 TACC2 WDR6 POLDIP3 ZNF341 LMO4
TMEM65 MATN2 CCDC117 DHRS7B ACOX3 CENPO ISX HSD11B2 IQCK VPS33A NAPB TCAIM TDG LY75 CPAP DHRS13 ACTN4 DDB2 PPP2R2A CCDC77 EIF4A3 SGSM2 DIPK1A ARMC3 WDR11
ENO3 DCAF7 PHETA1 MICALL1 ATOSA MTERF3 HOOK1 RPL35A ZNF598 ATP13A1 GFRA1 GJC3 RFX2 CREBZF BUB1B PIGV ZNF554 ADPRM GLRX5 NKAP RIC8A POLD4 CEP120 RPL12 SLC12A2
ABTB1 TOP3B ERBIN TBC1D24 ZNF26 IRX5 MRPL27 ALG1L2 CFLAR-AS1 CARMIL2 ZDHHC7 TRIB2 LIN9 FBXL7 ZBTB11 DPH1 PPP1R12A ABI1 EYA3 PRKRA MPRIP DPH7 NOM1 ZNF362 CHN1
STX17 PDGFRL NUP85 SEMA3A PARPBP HOXB2 SIRPA RGMB LONP2 VPS13D RNASEH2B MORC4 COIL MIR3650 TOP3A MIR4451 SH3GL1P2 RNF38 GGACT TRIM14 POLR1F MBL2 CHMP4C YJU2 SYNGR2
LOC643770 SCAF1 GPHB5 ABCB10 CADM2 MRPL2 FBXO28 DSE SLC30A6 STT3B NKAIN3 UAP1 PSMD12 DRD3 CDC14A IFT122 NEK3 EMC3 H4C14 HTR2B SNORA60 KRT7 TFB1M MIR22 RBM34
POF1B TBPL1 PLA2G1B DBF4 LOC285074 NCBP3 USP38 GTF2B CIMAP1B DRC1 RNPS1 EBF1 GATD1 INTS6 GORASP1 ST6GAL2 HERC1 GOLGA2 ACOX2 FAM66C BTN3A1 ALDH9A1 ZNF579 DUX4L4 PDK1

Gene set: FOXA2
forkhead box A2. This gene encodes a member of the forkhead class of DNA-binding proteins. These hepatocyte nuclear factors are transcriptional activators for liver-specific genes such as albumin and transthyretin, and they also interact with chromatin. Similar family members in mice have roles in the regulation of metabolism and in the differentiation of the pancreas and liver. This gene has been linked to sporadic cases of maturity-onset diabetes of the young. Transcript variants encoding different isoforms have been identified for this gene. [provided by RefSeq, Oct 2008] (NCBI Entrez Gene Database, 3170)
Link: http://www.ncbi.nlm.nih.gov/gene/3170
